single strand break repair
Xenopus laevis, Gene Ontology annotations

The repair of single strand breaks in DNA. Repair of such breaks is mediated by the same enzyme systems as are used in base excision repair.

Identifier: GO:0000012
Parent terms: is a DNA repair
Aspect: biological process
Evidence codes: IEA electronic annotation; ISS sequence or structural similarity

Genes annotated directly (1):
- parp1.L (poly(ADP-ribose) polymerase 1 L homeolog): acts upstream of or within, ISS

Genes annotated directly: acts upstream of or within, IEA (4):
- aptx.L (aprataxin L homeolog)
- tdp1.L (tyrosyl-DNA phosphodiesterase 1 L homeolog)
- xndc1n.L (XRCC1 N-terminal domain containing 1, N-terminal like L homeolog)
- xrcc1.L (X-ray repair complementing defective repair in Chinese hamster cells 1 L homeolog)
